# integral component of organelle membrane

Organism: Homo sapiens
Source: Harmonizome dataset COMPARTMENTS Curated Protein Localization Evidence Scores
Set type: cellular component
Association: protein-cellular component associations by integrating evidence from manual literature curation
Measurement: association by literature curation

The component of the organelle membrane consisting of the gene products that have some part that penetrates at least one leaflet of the membrane bilayer. This component includes gene products that are buried in the bilayer with no exposure outside the bilayer. (Gene Ontology, GO_0031301)

Genes (222):
PEX13, LEMD2, SMDT1, GPAA1, B3GNT1, SLC37A4, SPPL2B, SPPL2C, SPPL2A, INSIG1, MCU, PEX10, GABRA2, ASPH, COA3, TMEM70, COX18, SREBF2, G6PC1, DERL3, DERL2, DERL1, MICU1, CREB3, SGMS1,
SGMS2, CLN3, SLC66A1, VOPP1, COA1, DHRS9, EMC9, STEAP2, EMC4, EMC6, EMC7, EMC1, EMC2, EMC3, EMC8, ABCD1, PEX16, ETFDH, TAPBP, MCUR1, INSIG2, ABCB10, UBXN8, MUL1, RER1,
TMEM11, CSGALNACT2, CSGALNACT1, MAN1C1, ACER3, ACER2, SPCS1, TECR, ELOVL1, ELOVL4, MCUB, DOLK, MMGT1, PEX12, SARAF, BNIP3, A4GALT, RTN2, RTN4, EMC10, ERN1, MFF, SLC8B1, PIGK, SLC25A17,
DMPK, PEX3, SELENOS, SLC22A17, PIGU, PIGT, PIGS, MARCHF6, HM13, STIM1, ABCB9, ABCB6, CHST12, ANKLE2, TRABD2A, RTN1, QSOX1, AMFR, SAMD8, BSCL2, ENTPD4, OXA1L, LARGE1, ITM2B, FIS1,
RHOT1, RHOT2, ESYT1, GDAP1, TBC1D20, FUNDC1, SLC27A5, SYP, TAP2, TAP1, DCSTAMP, PEX11A, PEX11B, UBIAD1, SPPL3, PCSK7, SLC27A2, SGPL1, RHBDD1, TIMM23, HLA-F, HLA-DQB1, BNIP1, DPAGT1, TIMM17A,
DOLPP1, L2HGDH, HLA-B, CPT1A, EDEM1, HLA-DQB3, HLA-DQB2, CALR, HLA-A, PEX2, EXT1, HSPA5, LRIT1, HLA-G, HLA-DQA1, HLA-DQA2, HLA-DRA, TMEM163, TIMM17B, SEC61A1, WFS1, DPM3, GALNT2, FITM2, MGARP,
BCAP31, CD74, HLA-DRB1, LEMD3, SYNE4, HLA-DRB3, HLA-DRB5, HLA-DPA1, HLA-DRB4, HLA-DPB1, CANX, LBR, PINK1, MBOAT4, HLA-C, PKD2, HLA-E, TOMM40, SYPL1, P2RX7, SYNPR, SYPL2, BAK1, P2RX5, DGAT2,
P2RX4, P2RX2, P2RX6, VAMP5, P2RX3, P2RX1, SLC39A13, UPK2, MFNG, ST8SIA1, ST3GAL2, ST8SIA5, ST8SIA4, ST8SIA2, ST8SIA6, BET1L, ST6GALNAC2, ELOVL6, ST6GALNAC5, FITM1, ARMCX3, FKBP8, CACFD1, ST3GAL4, ST3GAL5,
RFNG, ST8SIA3, PEX26, IRAG2, SACM1L, LFNG, ST6GAL1, SYNJ2BP, DPM2, PORCN, BID, B4GALNT2, ST3GAL6, ST3GAL1, SUN1, ST3GAL3, PPOX, RRBP1, CUX1, PEX11G, B4GALNT1, SSR3
